PMC7053507-Data Sheet 1.docx-3-Down-regulated Network
Homo sapiens, Enrichr library Rummagene signatures

Study: PMC7053507
Set type: gene sets mined from supplementary tables of open-access papers
Resource: https://rummagene.com/

Labelled down (104):
ACLY, ACTB, ACTN1, ACTN4, ANXA1, ANXA5, ARPC2, ATP5F1A, ATP5F1B, ATP5F1C, ATP5MC3, C1QBP, CAPN2, CAPNS1, CCT2, CCT3, CCT5, CCT7, CD63, CDK4, COL4A1, CSNK2B, CSTB, DAD1, DDOST,
EEF1A1, EEF1A1P5, EEF1B2, EIF4A1, FTL, H2AZ1, HSP90AB1, HSP90AB3P, HSPA1A, HSPD1, HSPE1, HYOU1, IARS1, KARS1, LGALS1, MANF, MIF, MSN, MTHFD1, NME1, NONO, NUCLEOLIN, PABPC1, PABPC3, PFKP,
PGD, PHB2, PKM, PLOD1, PRDX4, PSMA3, PSMB3, PSMB6, PSMB7, PSMB8, PSMC1, PSMC3, PSMD1, PSMD14, PSMD2, PSMD8, PXN, RBMX, RHOA, RPL19, RPL4, RPL6, RPLP0, RPLP0P6, RPLP1,
RPN1, RPN2, RPS16, RPS23, RPS3, RPS5, S100A11, SLC25A3, SLC25A5, SNRPB, SNRPD2, SNRPF, SRSF9, STIP1, STRAP, TCP1, TMED2, TMSB10, TPI1, UBC, UQCRH, UQCRHL, VCAM1, VDAC1, VDAC2,
VIM, XRCC5, YBX1, YWHAQ
